ZBTB26 (zinc finger and BTB domain containing 26)
Homo sapiens, ChEA3 tissue library, pancreas

Content: genes co-expressed with the factor in samples of this tissue

Co-expressed genes (300):
PEX12, DLD, TMED7-TICAM2, M6PR, SEPTIN2, ELMO2, FASTKD1, RP11-389C8.1, H2BW2, RAVER2, AP3M1, GHSR, YTHDF3, AIDA, TIMM8AP1, EXOC5, RP11-343C2.7, CNTNAP3P5, PRDM10, ZFP2, RUNDC3B, ZNF473, LIG4, LL0XNC01-240C2.1, VPS35,
AC010878.3, MCCC1, MYL12BP1, AC108039.3, RP11-578F21.6, RPL21P3, BTC, RP11-137P24.5, RP1-199J3.5, XBP1P1, PPIHP1, TSLIG3A, RPS3AP33, IGBP1P4, PABPC1P7, EEF1A1P2, ZNF209P, PTCHD3P1, INTS14, USP9YP26, IGLVIVOR22-2, MEMO1P1, KRTAP19-9P, RP11-266I3.8, HSPD1P10,
RP11-644F5.17, ZNF603P, OR9N1P, BOLA3P4, RP1-276J11.3, RP11-822E23.3, DEFB105A, SLC9B1P3, OR9R1P, RPL32P9, AC068287.1, RP11-143H17.1, RP11-571I18.2, NIFKP1, RP4-560B9.6, OR4A16, XXBAC-BPG34I8.3, OR4C12, IGHVII-74-1, MMP27, BRWD1P2, RP11-19P22.6, RP11-222O23.1, CST8, MYL1,
AF238380.8, OR1P1, OR5BS1, UBE3AP2, MARK2P15, CGGBP1, MTCO1P4, CTBP2P1, CTF2P, NMD3P2, ACTR3BP4, RP13-539F13.2, TMT1AP1, OR4C50P, BPIFB9P, LA16C-306E5.1, RP11-467I20.5, BNIP3P32, RP11-96K14.1, RP5-1155K23.4, TMPOP1, OR10R3P, SPATA31C2, RP3-415N12.1, RP11-1006G14.5,
RAD17, RP11-646J21.7, THUMPD1P1, GAPDHP45, RPL21P54, AC066692.3, RP11-390P2.2, RP11-637O19.3, SCGB1D5P, SPINK6, TARDBPP1, RP11-686D22.6, YBX1P7, RP11-526I8.2, FBP2, IFIT6P, ART1, RIOX2, RP11-27I1.4, GJC3, VN2R3P, CAB39P1, OR51G1, AC055876.1, ANP32BP2,
MTMR6, CTSLP8, RP11-331H13.1, BNIP3P40, WI2-89927D4.1, RP11-64K12.1, HMGB3P20, SLC6A13, KRT8P30, RP5-930J4.5, RP11-72B4.2, RP11-447H19.1, RP11-561O4.1, GABRR1, GLE1, RP11-753C18.8, RP11-365O16.1, DENND11, SERINC3, RP11-1109M24.7, CLCA3P, RPS15AP5, AC243756.1, SLC10A7, RP11-21I4.2,
THPO, AHCYL1, OXSM, BPIFB2, RPL30P13, RP11-106M3.5, RP1-228P16.7, AC009091.1, POLR3A, RP11-606M12.1, HADHA, RPL23AP64, CES5A, RPL23AP12, HTR4, BBS10, EFCAB14, RP11-111F5.6, RP11-351I24.3, DBIL5P2, RP11-1109M24.12, CTC-412M14.5, RP11-119H12.3, C5orf24, RP11-407P15.1,
SLC5A8, RP11-835E18.4, RPS9P1, KRT18P34, SSTR1, TRIM43B, RP11-162A12.3, UPF3AP1, HMGB1P14, SUMO1P4, RP11-123C21.1, CTD-3145H4.1, RP11-370B6.1, RP11-479A21.1, MOCS2, OR56A7P, FTOP1, LLFOS-48D6.2, HMGN2P34, ANO4, RARRES2P11, PDCL, TSLIG3B, OSBP, OCRL,
MTM1, CUL3, API5, PLSCR2, SIGLEC12, CXADRP3, RP11-324H7.1, DSTNP1, CLEC6A, GH2, MMUT, CNTNAP3P1, SLC39A6, BMAL1, YWHAE, SLCO6A1, RP11-65B23.3, AGL, ADGRF5P2, SEPTIN14P4, RIMOC1, ATP2C1, PRR13P4, RP11-745A24.1, FKTN,
RAD21L1, BRINP1, RP11-1099M24.8, ACRV1, CHRNA1, RP11-29O13.1, CTD-2522E6.4, CHUK, GPR107, RTP1, LYSMD3, SLC25A6P2, UPRT, SPTLC1, DUX4L35, AGGF1P8, CTD-2124B8.2, TAF7L, TM9SF3, AP000619.5, ZXDB, SPIN1, GPR25, RP11-894J14.5, MINPP1,
RSPH4A, SYCP2L, SPOPL, BTRC, C11orf91, ZBTB6, HMGN2P7, NPM1P49, RIOK2, RP11-652G5.2, GMNC, BBS7, GOLGA8IP, SACM1L, PRRC1, AC138517.4, PITPNA, G3BP2, GRK7, FBXO38, IQCB1, DNAJB1P1, DUX4L37, PCNX1, RPL21P44,
NF1P7, PABPC1P10, CHRFAM7A, PRKAG1, UBE2W, VN2R19P, ATRN, MT1JP, POLR3F, PLPP6, B4GALT6, RTN3, GORASP2, ZFP62, TATDN1P1, HSPA8P15, HECTD2, FAXC, PPIAL4E, PHF24, ERMAP, RP11-677O4.4, EDC3, PUM1, RP11-267N12.2
